Disease: pheochromocytoma/paraganglioma syndrome 1
Species: Mus musculus
Database: Alliance of Genome Resources disease annotations
Description: A paraganglioma characterized by the development of neuroendocrine tumors, usually in adulthood that has material_basis_in heterozygous mutation in the SDHD gene.
Identifier: DOID:0061216
Synonyms: familial paragangliomas, 1; Paragangliomas 1; Paragangliomas, Familial Nonchromaffin, 1; PGL1; PPGL1
Parent terms: is a Hereditary Paraganglioma-Pheochromocytoma Syndromes
Evidence codes: IEA electronic annotation

Associated genes (1):
- Sdhd (succinate dehydrogenase complex, subunit D, integral membrane protein): implicated via orthology, IEA based on SDHD (Hsa)
